# SP2 (Sp2 transcription factor)

Organism: Homo sapiens
Source: ChEA3 tissue library, muscle
Content: genes co-expressed with the factor in samples of this tissue

Co-expressed genes (300):
CTDNEP1 MAP2K7 SLC35A4 CARM1 ZNF865 GSK3A CDK11B QDPR SPATA2 PCIF1 CCDC97 ARAF IKZF4 ZNF784 MEF2D VAMP2 TESK1 TBC1D17 CUEDC1 PDE4A ZFAND3 SLC2A4RG SDR39U1 DENND4B AKT1S1
FBRSL1 CAMTA2 ZNF358 CNKSR1 EEFSEC WDTC1 SMDT1 TMEM201 NFIX PLCD3 DYNLL2 ECH1 FXYD1 RTN2 DMTN HOXC10 FAM89B ZER1 PSMF1 FOXO4 TMEM143 FHOD1 MDH2 NFIC DEDD
NLRX1 LBX1 USF2 COX6A2 ULK1 NPEPL1 MED24 CCDC92 ATP5F1D CACNG1 RASD2 TMEM94 CBX7 NATD1 GTPBP6 PMVK KLHL38 SH2B2 FASTK DECR2 FRS3 ZNRF1 SIRT3 TMEM150A RSAD1
PRKACA NKAIN1 LRRC20 MT-ND1 SYPL2 DYRK1B REPIN1 CRAT CHMP4B MYPOP PDK2 C6orf136 HSPB6 DTNBP1 DBNDD1 ZNF853 MAF1 BCL7B LSM10 NPRL3 MAMSTR DHPS MRPL38 TLE5 UBQLN4
NFATC1 VPS4A SBK1 TECR CACNG6 TBX1 RNF10 FHL3 FBXW4 TMEM109 HIF1AN TLE2 D2HGDH SEMA6C SCN1B PROB1 ACTMAP IDH3G ATG9A HIRIP3 FIZ1 UCKL1 ARX SSU72 PPP1R1A
UBL7 RANBP10 PPM1J SLC25A28 ORAI1 GAMT USP21 GSTM4 GPIHBP1 CBFA2T3 ASB10 MED25 ALDH4A1 FOXJ2 MPND TAF4 DBNDD2 MAU2 SLC29A2 ASB12 EXOC3 VPS37C WDR62 METTL25B GRK2
MAP3K10 CPTP PCBP1 HSF1 MAP2K3 ASB16 INTS11 CHMP6 IPO13 TXN2 NTF4 AVPR2 SYNGR2 FAAH RXRA PRICKLE3 TSR2 CNPPD1 ZNF524 PDAP1 MT-ND3 MVB12B UBQLN2 MFNG ST3GAL3
FAM50B SHARPIN LRRC14B CMBL MLXIP DNAJC4 TMEM52 ZNF579 TCF15 HADH ADSS1 CLUH PNPLA2 TOLLIP ATG4D POLL PATL1 TAFAZZIN POLR2J HEXD UBE2B ABTB1 MOB2 CHRNA10 TEF
CERS1 DVL1 PIP4K2B CIMAP1D DCAF5 UBALD2 EPS15L1 RAB7A CHCHD10 THRA LMO1 HMBS HDAC11 USP2 SLC24A3 RGMA SLC6A8 ZNF341 ILRUN GYS1 SOX18 MAOB OXA1L STK25 RNPEPL1
NAPA RTF1 CTF1 MN1 SPDYE3 BANF1 TRIM7 RASA4 SHISA4 SRP68 PMF1 SETD1A RXRB PIGZ IMPA2 YTHDF1 DNAJB6 PEX5 SPSB3 CA4 ZHX2 EEF1A2 DEXI PTGDR2 CFAP46
KCNT1 COX4I2 KBTBD13 DUSP26 UCK1 PLA2G4F PTP4A3 GDF1 ACADS CCDC106 CARNS1 STAC3 MIF4GD KCNA7 SLC38A3 PREP NHERF2 KCTD2 GOT2 SCN4B STIM1 NAXD SGCA PNMT SYNPO
HOXC9 YWHAG KCNJ12 MRPS24 ZNF76 CELSR2 TMOD4 NEURL1 CACNB1 MAP2K2 SH2B1 RMND5B CLYBL PACS2 NDUFS2 SLC25A11 MLLT6 PABPC4 EN1 RNF220 ZNF592 SLC41A3 MARK4 H1-9P SEMA4D
